Organism: Caenorhabditis elegans
Source: Gene Ontology annotations
Aspect: biological process
Evidence codes: IBA biological aspect of ancestor

Genes annotated directly (1):
- Y47G6A.18 (Golgi phosphoprotein 3 homolog sauron): involved in, IBA

Further genes annotated to more specific terms (1):
rfgp-2

GO term: Golgi vesicle budding
The evagination of the Golgi membrane, resulting in formation of a vesicle.
Identifier: GO:0048194
Synonyms: Golgi-derived vesicle budding
Parent terms: is a vesicle budding from membrane; part of Golgi vesicle transport
Child terms with annotated genes: Golgi transport vesicle coating (1)
